Organism: Homo sapiens
Source: Harmonizome dataset Rummagene Transcription Factor Associations 2026
Set type: transcription factor
Association: gene-transcription factor associations from automated text-mining of biomedical literature
Measurement: association by text-mining

Genes (40):
ADNP, ATM, ATXN7L1, ATXN7L3, BRIP1, CCDC120, CEP89, CYP20A1, CYP3A4, EGF, ERV3-1, ERVFRD-1, FAM161B, FICD, FOXN4, FOXP3, GAPDH, GATA2, HMGN1, HSPA4, IFNAR1, IL12RB1, IL1RN, INPP5F, MAP9,
NMNAT3, PARP1, RABAC1, RGS7BP, SCN11A, SCN3A, SCN4A, SCN5A, SHANK3, SPTLC1, TNFRSF1B, TULP2, TULP3, XAB2, ZNF644

Gene list: PMC12263605-DataSheet1.pdf-424-POU4F3_POU4F3
Study: PMC12263605
